endogenous lipid antigen binding
Rattus norvegicus, Gene Ontology annotations

Binding to an endogenous cellular lipid antigen.

Identifier: GO:0030883
Parent terms: is a lipid antigen binding
Aspect: molecular function
Evidence codes: IBA biological aspect of ancestor; ISO sequence orthology

Genes annotated directly (1):
- Cd1d1 (CD1d1 molecule): enables, IBA; ISO
